GRAVEOLINE
Homo sapiens, Probes & Drugs

Targets (10):
- ALDH1A1 (aldehyde dehydrogenase 1 family member A1): biochemical pActivity 4.6
- CYP1A2 (cytochrome P450 family 1 subfamily A member 2): biochemical pActivity 5.3
- CYP2C19 (cytochrome P450 family 2 subfamily C member 19): biochemical pActivity 5.7
- CYP2D6 (cytochrome P450 family 2 subfamily D member 6 (gene/pseudogene)): biochemical pActivity 5.8
- CYP3A4 (cytochrome P450 family 3 subfamily A member 4): biochemical pActivity 5.0
- HIF1A (hypoxia inducible factor 1 subunit alpha): biochemical pActivity 5.1
- HPGD (15-hydroxyprostaglandin dehydrogenase): biochemical pActivity 4.95
- HSD17B10 (hydroxysteroid 17-beta dehydrogenase 10): biochemical pActivity 4.9
- KDM4E (lysine demethylase 4E): biochemical pActivity 4.7
- LMNA (lamin A/C): biochemical pActivity 5.5
